Organism: Saccharomyces cerevisiae S288C
Source: Gene Ontology annotations
Aspect: biological process
Evidence codes: IEA electronic annotation; IGI genetic interaction; IMP mutant phenotype; ISS sequence or structural similarity

Genes annotated directly (2):
- GUK1 (guanylate kinase): involved in, IEA; ISS
- AMD1 (AMP deaminase): involved in, IGI with AAH1 PMID:15869715; IGI with ADK1 PMID:18433446; IGI with HIS1 PMID:19635936; IGI with ADE8 PMID:19635936; 3 more

Further genes annotated to more specific terms (132):
- ATP2 (F1F0 ATP synthase subunit beta)
- BNA7 (arylformamidase)
- ATP18 (F1F0 ATP synthase subunit i)
- TIM11 (F1F0 ATP synthase subunit e)
- NGK1 (hexokinase)
- ATP16 (F1F0 ATP synthase subunit delta)
- NCA3 (SUN family protein NCA3)
- HXK1 (hexokinase 1)
- GUT2 (glycerol-3-phosphate dehydrogenase)
- PRS4 (ribose phosphate diphosphokinase subunit PRS4)
- TDH2 (glyceraldehyde-3-phosphate dehydrogenase (phosphorylating) TDH2)
- UTR1 (NADH/NAD(+) kinase)
- ADO1 (adenosine kinase)
- ATP1 (F1F0 ATP synthase subunit alpha)
- GUA1 (GMP synthase (glutamine-hydrolyzing))
- EMI2 (putative glucokinase)
- ADE4 (amidophosphoribosyltransferase)
- SOL2 (Sol2p)
- ENO2 (phosphopyruvate hydratase ENO2)
- IMD1 (Nonfunctional protein with homology to IMP dehydrogenase; blocked reading frame, located close to the telomere; not expressed at detectable levels; YAR073W and YAR075W comprise a continuous reading frame in most strains of S. cerevisiae; YAR073W/YAR075W together have a paralog, IMD2, that arose from a segmental duplication)
- QNS1 (glutamine-dependent NAD(+) synthetase)
- BNA1 (3-hydroxyanthranilate 3,4-dioxygenase)
- VMA1 (H(+)-transporting V1 sector ATPase subunit A)
- ADK2 (adenylate kinase ADK2)
- SOL4 (6-phosphogluconolactonase SOL4)
- IMD3 (IMP dehydrogenase IMD3)
- IDP1 (isocitrate dehydrogenase (NADP(+)) IDP1)
- SOL1 (Sol1p)
- GLK1 (glucokinase)
- NPY1 (NAD(+) diphosphatase)
- GPM3 (phosphoglycerate mutase family protein GPM3)
- POS5 (NADH kinase)
- IMD4 (IMP dehydrogenase IMD4)
- BNA5 (kynureninase)
- CDC48 (AAA family ATPase CDC48)
- ERR3 (phosphopyruvate hydratase ERR3)
- RNR2 (ribonucleotide-diphosphate reductase subunit RNR2)
- ENO1 (phosphopyruvate hydratase ENO1)
- PRS3 (ribose phosphate diphosphokinase subunit PRS3)
- HPT1 (hypoxanthine phosphoribosyltransferase)
- ADE17 (bifunctional phosphoribosylaminoimidazolecarboxamide formyltransferase/IMP cyclohydrolase ADE17)
- FBP1 (fructose 1,6-bisphosphate 1-phosphatase)
- XPT1 (xanthine phosphoribosyltransferase)
- ATP6 (F1F0 ATP synthase subunit a)
- TDH1 (glyceraldehyde-3-phosphate dehydrogenase (phosphorylating) TDH1)
- TPI1 (triose-phosphate isomerase TPI1)
- NMA2 (nicotinamide-nucleotide adenylyltransferase NMA2)
- RPE1 (ribulose-phosphate 3-epimerase RPE1)
- PFK2 (6-phosphofructokinase subunit beta)
- DUT1 (bifunctional dITP/dUTP diphosphatase)
- ATP14 (F1F0 ATP synthase subunit h)
- MET3 (sulfate adenylyltransferase)
- POF1 (nicotinamide-nucleotide adenylyltransferase)
- PDE1 (3',5'-cyclic-nucleotide phosphodiesterase PDE1)
- ATP4 (F1F0 ATP synthase subunit 4)
- APT1 (adenine phosphoribosyltransferase APT1)
- PNP1 (purine-nucleoside phosphorylase)
- BNA6 (nicotinate-nucleotide diphosphorylase (carboxylating))
- PRS5 (ribose phosphate diphosphokinase subunit PRS5)
- PYK2 (pyruvate kinase PYK2)
- CYR1 (adenylate cyclase)
- YAR075W
- SOL3 (6-phosphogluconolactonase SOL3)
- ADE2 (phosphoribosylaminoimidazole carboxylase ADE2)
- MET14 (adenylyl-sulfate kinase)
- GND2 (phosphogluconate dehydrogenase (decarboxylating) GND2)
- ATP8 (F1F0 ATP synthase subunit 8)
- VMA2 (H(+)-transporting V1 sector ATPase subunit B)
- AGC1 (citrin)
- TKL1 (transketolase TKL1)
- ADE13 (adenylosuccinase ADE13)
- ADE1 (phosphoribosylaminoimidazolesuccinocarboxamide synthase)
- BNA4 (kynurenine 3-monooxygenase)
- ERR2 (phosphopyruvate hydratase ERR2)
- ALD6 (aldehyde dehydrogenase (NADP(+)) ALD6)
- URH1 (trifunctional uridine nucleosidase/nicotinamide riboside hydrolase/nicotinic acid riboside hydrolase)
- YEF1 (NADH/NAD(+) kinase)
- NPT1 (nicotinate phosphoribosyltransferase)
- ADK1 (adenylate kinase ADK1)
- RNR1 (ribonucleotide-diphosphate reductase subunit RNR1)
- IDP3 (isocitrate dehydrogenase (NADP(+)) IDP3)
- TKL2 (transketolase TKL2)
- GND1 (phosphogluconate dehydrogenase (decarboxylating) GND1)
- RNR3 (ribonucleotide-diphosphate reductase subunit RNR3)
- TAL1 (sedoheptulose-7-phosphate:D-glyceraldehyde-3-phosphate transaldolase TAL1)
- NMA1 (nicotinamide-nucleotide adenylyltransferase NMA1)
- ATP15 (F1F0 ATP synthase subunit epsilon)
- ISN1 (IMP 5'-nucleotidase)
- APT2 (adenine phosphoribosyltransferase APT2)
- PFK1 (6-phosphofructokinase subunit alpha)
- TDH3 (glyceraldehyde-3-phosphate dehydrogenase (phosphorylating) TDH3)
- BNA3 (kynurenine--oxoglutarate transaminase)
- ODC2 (mitochondrial 2-oxodicarboxylate carrier)
- ATP17 (F1F0 ATP synthase subunit f)
- ERR1 (phosphopyruvate hydratase ERR1)
- ATP20 (F1F0 ATP synthase subunit g)
- ADE8 (phosphoribosylglycinamide formyltransferase)
- PRS2 (ribose phosphate diphosphokinase subunit PRS2)
- SMN1 (Smn1p)
- PRS1 (ribose phosphate diphosphokinase subunit PRS1)
- PGI1 (glucose-6-phosphate isomerase)
- SIR2 (NAD-dependent histone deacetylase SIR2)
- CDC19 (pyruvate kinase CDC19)
- ADE57 (bifunctional aminoimidazole ribotide synthase/glycinamide ribotide synthase)
- GPM1 (phosphoglycerate mutase GPM1)
- PGK1 (phosphoglycerate kinase)
- IDP2 (isocitrate dehydrogenase (NADP(+)) IDP2)
- RKI1 (ribose-5-phosphate isomerase RKI1)
- YNK1 (nucleoside diphosphate kinase)
- ATP19 (F1F0 ATP synthase subunit k)
- NQM1 (sedoheptulose-7-phosphate:D-glyceraldehyde-3-phosphate transaldolase NQM1)
- YMR315W (uncharacterized protein)
- BNA2 (dioxygenase BNA2)
- GPM2 (phosphoglycerate mutase family protein GPM2)
- ZWF1 (glucose-6-phosphate dehydrogenase)
- HXK2 (hexokinase 2)
- NRK1 (ribosylnicotinamide kinase)
- PNC1 (nicotinamidase)
- OLI1 (F0 ATP synthase subunit c)
- ATP5 (F1F0 ATP synthase subunit 5)
- RNR4 (ribonucleotide-diphosphate reductase subunit RNR4)
- ADE6 (phosphoribosylformylglycinamidine synthase)
- ATP3 (F1F0 ATP synthase subunit gamma)
- IMD2 (IMP dehydrogenase IMD2)
- MCO10 (Mco10p)
- ATP7 (F1F0 ATP synthase subunit d)
- SNZ2 (pyridoxine biosynthesis protein SNZ2)
- ALD4 (aldehyde dehydrogenase (NADP(+)) ALD4)
- ADE12 (adenylosuccinate synthase)
- ODC1 (mitochondrial 2-oxodicarboxylate carrier)
- ADE16 (bifunctional phosphoribosylaminoimidazolecarboxamide formyltransferase/IMP cyclohydrolase ADE16)
- FBA1 (fructose-bisphosphate aldolase FBA1)

GO term: purine nucleotide metabolic process
The chemical reactions and pathways involving a purine nucleotide, a compound consisting of nucleoside (a purine base linked to a deoxyribose or ribose sugar) esterified with a phosphate group at either the 3' or 5'-hydroxyl group of the sugar.
Identifier: GO:0006163
Synonyms: purine nucleotide metabolism
Parent terms: is a nucleotide metabolic process; is a purine-containing compound metabolic process
Child terms with annotated genes: purine nucleotide biosynthetic process (76); purine nucleotide catabolic process (30); NADP+ metabolic process (23); purine ribonucleotide metabolic process (81); purine deoxyribonucleotide metabolic process (1); NAD+ metabolic process (26); cyclic purine nucleotide metabolic process (2)
